# abnormality of the aorta

Organism: Homo sapiens
Source: Harmonizome dataset GWASdb SNP-Phenotype Associations
Set type: phenotype
Association: gene-phenotype associations by manual GWAS curation
Measurement: genetic association by data aggregation from genome-wide association and other genetic association studies

An abnormality of the aorta. (Human Phenotype Ontology, HP_0001679)

Genes (30):
- FBN1 (fibrillin 1)
- MAML3 (mastermind like transcriptional coactivator 3)
- LDLR (low density lipoprotein receptor)
- SLC30A8 (solute carrier family 30 member 8)
- LRP1 (LDL receptor related protein 1)
- DAB2IP (DAB2 interacting protein)
- CDKN2B-AS1 (CDKN2B and CDKN2A antisense cis and trans regulatory RNA 1)
- NHERF2 (NHERF family PDZ scaffold protein 2)
- HLA-B (major histocompatibility complex, class I, B)
- PIEZO1 (piezo type mechanosensitive ion channel component 1 (Er blood group))
- SLC17A3 (solute carrier family 17 member 3)
- ZNF385D (zinc finger protein 385D)
- TDRD10 (tudor domain containing 10)
- REXO4 (RNA exonuclease 4)
- MPPED2 (metallophosphoesterase domain containing 2)
- GPC6 (glypican 6)
- KCNIP3 (potassium voltage-gated channel interacting protein 3)
- RORA (RAR related orphan receptor A)
- IL6R (interleukin 6 receptor)
- PGR (progesterone receptor)
- MYLK (myosin light chain kinase)
- ZBTB16 (zinc finger and BTB domain containing 16)
- MYT1L (myelin transcription factor 1 like)
- ZNF665 (zinc finger protein 665)
- BMP4 (bone morphogenetic protein 4)
- TNFRSF1A (TNF receptor superfamily member 1A)
- AXIN1 (axin 1)
- PDIA2 (protein disulfide isomerase family A member 2)
- CD44 (CD44 molecule (IN blood group))
- CSF1R (colony stimulating factor 1 receptor)

Link: http://jjwanglab.org/gwasdb/gwasdb2/gwasdb2/go_trait/HP:0001679
